# Hairy_root

Organism: Homo sapiens
Source: Enrichr library Jensen TISSUES
Set type: genes or proteins expressed in a tissue or cell type
Resource: http://tissues.jensenlab.org/

Genes (20):
- ANKS1A (ankyrin repeat and sterile alpha motif domain containing 1A)
- ATN1 (atrophin 1)
- BRAT1 (BRCA1 associated ATM activator 1)
- CLNK (cytokine dependent hematopoietic cell linker)
- FDPS (farnesyl diphosphate synthase)
- GGPS1 (geranylgeranyl diphosphate synthase 1)
- GUSB (glucuronidase beta)
- HMGA1 (high mobility group AT-hook 1)
- HMGCR (3-hydroxy-3-methylglutaryl-CoA reductase)
- KLHL27 (kelch like family member 27)
- LRBA (LPS responsive beige-like anchor protein)
- MAFF (MAF bZIP transcription factor F)
- QPRT (quinolinate phosphoribosyltransferase)
- RIT1 (Ras like without CAAX 1)
- RNH1 (ribonuclease/angiogenin inhibitor 1)
- SPX (spexin hormone)
- UGGT1 (UDP-glucose glycoprotein glucosyltransferase 1)
- VIPR1 (vasoactive intestinal peptide receptor 1)
- XPR1 (xenotropic and polytropic retrovirus receptor 1)
- ZNF740 (zinc finger protein 740)
